Organism: Homo sapiens
Source: Gene Ontology annotations
Aspect: molecular function
Evidence codes: IBA biological aspect of ancestor; IDA direct assay

Genes annotated directly (1):
- ATP2A2 (ATPase sarcoplasmic/endoplasmic reticulum Ca2+ transporting 2): enables, IDA PMID:28890335; IBA

GO term: P-type calcium transporter activity involved in regulation of cardiac muscle cell membrane potential
A calcium-transporting P-type ATPase activity involved in regulation of the plasma membrane potential.
Identifier: GO:0086039
Synonyms: calcium-transporting ATPase activity involved in regulation of cardiac muscle cell membrane potential
Parent terms: is a P-type calcium transporter activity
